# PCMTD2

Organism: Homo sapiens
Source: miEAA, NPInter mature

microRNAs (40):
- hsa-miR-466
- hsa-miR-520a-3p
- hsa-miR-198
- hsa-miR-221-3p
- hsa-miR-19b-1-5p
- hsa-miR-135b-3p
- hsa-miR-130a-3p
- hsa-miR-19b-2-5p
- hsa-miR-15b-3p
- hsa-miR-4262
- hsa-miR-1178-3p
- hsa-miR-200c-3p
- hsa-miR-548o-3p
- hsa-miR-302a-3p
- hsa-miR-508-3p
- hsa-miR-7-1-3p
- hsa-miR-515-3p
- hsa-miR-548l
- hsa-miR-556-3p
- hsa-miR-135a-5p
- hsa-miR-645
- hsa-miR-640
- hsa-miR-23b-3p
- hsa-miR-323a-3p
- hsa-miR-557
- hsa-miR-487b-3p
- hsa-miR-1323
- hsa-miR-19a-3p
- hsa-miR-889-3p
- hsa-miR-125b-2-3p
- hsa-miR-525-3p
- hsa-miR-7-2-3p
- hsa-miR-550a-3p
- hsa-miR-23a-3p
- hsa-miR-507
- hsa-miR-548n
- hsa-miR-766-3p
- hsa-miR-106a-3p
- hsa-miR-519e-3p
- hsa-miR-3180-3p
